CCR5 chemokine receptor binding
Mus musculus, Gene Ontology annotations

Binding to a CCR5 chemokine receptor.

Identifier: GO:0031730
Parent terms: is a CCR chemokine receptor binding
Aspect: molecular function
Evidence codes: IBA biological aspect of ancestor; IEA electronic annotation; ISO sequence orthology; ISS sequence or structural similarity

Genes annotated directly (2):
- Ccl5 (C-C motif chemokine ligand 5): enables, ISS; IEA; ISO
- Nes (nestin): enables, IBA; ISO

Genes annotated directly: enables, ISO (6):
- Ccl3 (C-C motif chemokine ligand 3)
- Ccl4 (C-C motif chemokine ligand 4)
- Cnih4 (cornichon family AMPA receptor auxiliary protein 4)
- Jak1 (Janus kinase 1)
- Stat1 (signal transducer and activator of transcription 1)
- Stat3 (signal transducer and activator of transcription 3)
